Compounds and their targets, Probes & Drugs
Organism: Homo sapiens

PD228124: LMNA (biochemical pActivity 6.8); MAPT (biochemical pActivity 4.75); TP53 (biochemical pActivity 8.3)
AMIKACIN: LMNA (biochemical pActivity 6.8); RAD52 (biochemical pActivity 5.23); RPSL (inhibitor)
PD132627: LMNA (biochemical pActivity 6.85)
PD002164: LMNA (biochemical pActivity 6.9); HPGD (biochemical pActivity 4.5)
Methylthioinosine: LMNA (biochemical pActivity 6.9); TP53 (biochemical pActivity 5.4); HBB (biochemical pActivity 6.1)
PD233364: LMNA (biochemical pActivity 6.95)
PD014281: LMNA (biochemical pActivity 6.95); SMN1 (biochemical pActivity 5.6)
ACETONE: LMNA (biochemical pActivity 7.0)
PD226245: LMNA (biochemical pActivity 7.0)
PD232483: LMNA (biochemical pActivity 7.0)
PD227757: LMNA (biochemical pActivity 7.0); MAPT (biochemical pActivity 4.35)
PD228298: LMNA (biochemical pActivity 7.0); POLB (biochemical pActivity 4.95)
WAY-270253: LMNA (biochemical pActivity 7.0); RORC (biochemical pActivity 4.8)
PD232361: LMNA (biochemical pActivity 7.0); TGR (biochemical pActivity 4.3)
Dideoxyguanosine: LMNA (biochemical pActivity 7.05)
PD226601: LMNA (biochemical pActivity 7.05)
PD229260: LMNA (biochemical pActivity 7.05)
PD230222: LMNA (biochemical pActivity 7.05)
PD233866: LMNA (biochemical pActivity 7.05)
PD226534: LMNA (biochemical pActivity 7.05); FTL (biochemical pActivity 5.05)
PD229593: LMNA (biochemical pActivity 7.05); HTT (biochemical pActivity 4.5); AMPC (biochemical pActivity 4.75)
PD229110: LMNA (biochemical pActivity 7.05); POLB (biochemical pActivity 6.8)
PD230251: LMNA (biochemical pActivity 7.05); TGR (biochemical pActivity 4.45)
PD229605: LMNA (biochemical pActivity 7.05); THRB (biochemical pActivity 4.35)
WAY-646051: LMNA (biochemical pActivity 7.05); TIM10 (biochemical pActivity 4.74); TIM23 (biochemical pActivity 5.21)
PHENPROBAMATE: LMNA (biochemical pActivity 7.1)
WAY-353412: LMNA (biochemical pActivity 7.1)
(E),(E)-Benzalazine: LMNA (biochemical pActivity 7.1)
PD226447: LMNA (biochemical pActivity 7.1)
spironolactone: LMNA (biochemical pActivity 7.1); MAPT (biochemical pActivity 4.35)
PD230194: LMNA (biochemical pActivity 7.15)
PD230425: LMNA (biochemical pActivity 7.15)
PD231211: LMNA (biochemical pActivity 7.15)
PD232548: LMNA (biochemical pActivity 7.15)
Meconine: LMNA (biochemical pActivity 7.15); KDM4E (biochemical pActivity 4.5)
Sodium azlocillin: LMNA (biochemical pActivity 7.2)
PD226032: LMNA (biochemical pActivity 7.2)
PD226817: LMNA (biochemical pActivity 7.2)
PD229319: LMNA (biochemical pActivity 7.2)
PD230707: LMNA (biochemical pActivity 7.2)
